Organism: Homo sapiens
Source: Harmonizome dataset TISSUES Curated Tissue Protein Expression Evidence Scores
Set type: tissue
Association: protein-tissue associations by integrating evidence from manual literature curation
Measurement: association by literature curation

Genes (447):
BIRC2 ITM2A SLC19A1 CHEK1 ASCC3 LIN9 TREX1 CCAR1 DCAF7 TP53INP1 DRG2 CD1E BCL11B GTPBP8 CDKN2D CALCOCO2 POP5 STAG1 THEMIS TGOLN2 PLK4 RPS17 SRSF5 RALB RABGGTA
MAST4 MRPL14 GZMK GPA33 CASP8 FCHO1 JARID2 MACROD2 ATP5MF DMAC1 PINX1 ODF2L TCF4 THAP6 F2RL2 H3C1 PRDM15 UVSSA LETM1 MPP1 RPS11 PFKM UBAP2L RRN3 KMT5A
GFPT2 CFAP298 COPS7A PFDN5 DCST2 ADORA2A H3C3 TRAF5 CKAP2L RPL36 IL18R1 PSMB7 YY1AP1 TMSB10 CD4 ADPRM POU2F1 LIPC DNASE1L2 MAX MAEA DENND1C SLA2 PLSCR4 FBXL12
MAU2 CXCR3 RPE BTN3A2 VTCN1 PELI1 CAMK4 ZDHHC3 CD99L2 FCSK PRPS1 PARPBP DNTTIP1 PRICKLE3 FYTTD1 CEP76 NFKB2 ATP5PD MIEF2 COLQ AGAP2 HBA2 CUL9 PTP4A2 PSME3
DDX52 CCND3 BUD31 GINS4 TRIM21 ZNF818P TMEM138 ALKBH3 SRP68 SYNE4 CLIC1 SPIDR TRAM1 PITRM1 PRORP FBXO3 CD27 KCNAB1 SRSF8 TMEM91 TRA ARGLU1 FBP1 ASCC2 ENTREP1
PLP2 INPP5K PQBP1 SPC24 SCAI METTL21A MYBPC1 ESYT2 BTAF1 WHAMM ZNF304 TNFSF11 RUFY4 C1orf159 CCL25 DMC1 IKBKB GPR183 KLRG2 DLG3 TESPA1 HAL RAG2 LY75 SNX20
ITK RPLP2 FKBP4 CASP4 NSUN5P1 H1-3 TMLHE NLRC4 CDK7 HBA1 FLI1 RNF111 EOGT TUT4 ADA GSTT1 B3GNT7 PLCG1 GNGT2 SLC1A5 UMODL1 PTTG1 ABCA7 SIMC1 RAB29
CCR8 SCML4 ZNF620 ADGRE1 H3C7 CORO1A GRB2 PPM1M ILF2 TLR3 OSBPL11 DNTTIP2 MMP19 SLC16A10 ATF2 CTSV PAX1 ICOS CHRNA1 VDAC1 FXR1 AMZ2 ZKSCAN2 THEMIS2 ATG2A
ZFYVE27 MARS1 PTTG1IP STK16 MIR1244-1 MCM10 PKN1 SAMSN1 IKZF1 TFDP2 ZNF675 ATP2A1 PLPP6 NEMF DDR2 APIP CCM2 ITIH1 ITGB5 WNT10A JPT1 NEURL3 ADAT2 PNPO ZNF140
GBP2 IFT80 BMI1 PGM2 ADPRH NGFR ATG10 PNN SRPRA STAG2 PARP4 IFT74 CYREN RGS1 ADAMTS17 NKIRAS2 NAP1L1 LPAR6 RWDD3 ZNF788P RPL24 ACTC1 CXCL12 SKA1 CCR2
PDCD7 AKIRIN1 CD163L1 PLA2G2F TRAF3 E2F8 ATG2B CCL27 SIGLEC1 HSD17B12 C3orf52 ERG H3C4 TXNRD1 PDE7A HMMR SMPD4 WEE2 RPS24 LYSMD4 MUC15 SLC38A10 RPL32 MRPS16 RAC1
ARFGAP1 ZSCAN30 CSRNP3 CHRNA3 CD1A DIP2A ZACN H3C2 BAGE3 SLMAP LAT RPL27 UGDH EIF5A H3C12 PARP15 HMCN2 NADSYN1 UHRF1 LEF1 MAGOH ALKBH7 FERMT3 LMF2 FKBP5
H3C11 THUMPD2 ANO9 RPL38 IL4R RUBCN H3C6 GET4 ZNF135 YWHAB PFDN1 CD164 H3C8 RNF207 CCNF OR56B1 COIL MTX2 C12orf57 VPS26C XAF1 NAP1L2 PI4KAP2 ZFYVE28 VTI1A
SNTB1 TPGS1 TRAIP PRELID3A SIGLEC10 IMPA1 CRYGS MR1 ZNF839 HLA-DPA1 GALT NIN GRAP2 EXOSC10 RNPS1 USB1 ANXA6 NDUFA2 IL21R IRAG2 BEX2 CD3E ZNF823 LIG1 IL38
CUX1 SEC24C KCNJ5 NLRP6 NEDD9 EDEM1 APBB1IP FOXN1 PTPRCAP CYP2U1 H3C10 RAB37 DOCK7 PPP1R12C METRNL SPN SLC46A2 EFHD1 PERP ETV7 TMEM184B SPIB RBM38 TCOF1 CASP10
PDRG1 NSUN5P2 GNA13 DNTT ZNF350 RPL7 UBE2F CD5 KRT71 ZMAT5 GPR132 RAD17 BMP5 ESCO2 CDIPT ABCA13 MYBL2 ZNF175 CHD3 TCF7 APCDD1 GABARAPL1 RPL10 PIGA PHF6
FKBP3 ADGRG5 RLIM SIVA1 UBE2L6 DDX43 ORC3 BLOC1S6 VMAC ARL5A GUSBP1 ANP32E ZFP62 RPS20 IGFALS RMDN1 NEDD1 NHEJ1 ZC3H14 MRTFB RAN AIRE ST6GAL1 CCT4 IKZF3
SFI1 HNRNPD ADA2 DAAM1 CRYZL1 PRSS16 ATAD3B PRXL2B ACSM6 IL33R STARD9 SIT1 SLC17A8 ANGPTL4 KLHL6 PTCRA TMEM63B ATP5MG DHX35 TMPO CIZ1 TNFRSF18

Set: thymus
A glandular structure of largely lymphoid tissue that functions especially in the development of the body's immune system, is present in the young of most vertebrates typically in the upper anterior chest or at the base of the neck, and tends to atrophy in the adult. (BRENDA Tissue and Enzyme Source Ontology, BTO_0001374)
